microRNA set: axon regeneration (GO:0031103)
Species: Homo sapiens
Database: miEAA, GO Annotations indirect mature

microRNAs (189):
hsa-miR-1-3p, hsa-miR-106b-5p, hsa-miR-10a-5p, hsa-miR-1200, hsa-miR-1203, hsa-miR-1207-5p, hsa-miR-1231, hsa-miR-1248, hsa-miR-1257, hsa-miR-1273h-5p, hsa-miR-1277-5p, hsa-miR-128-1-5p, hsa-miR-128-2-5p, hsa-miR-1295b-3p, hsa-miR-134-3p, hsa-miR-143-5p, hsa-miR-147b-3p, hsa-miR-15a-3p, hsa-miR-15b-5p, hsa-miR-185-3p, hsa-miR-190a-3p, hsa-miR-192-5p, hsa-miR-193b-3p, hsa-miR-194-3p, hsa-miR-215-5p,
hsa-miR-218-5p, hsa-miR-219a-1-3p, hsa-miR-223-5p, hsa-miR-24-3p, hsa-miR-25-3p, hsa-miR-2861, hsa-miR-299-5p, hsa-miR-29b-1-5p, hsa-miR-29b-3p, hsa-miR-3064-3p, hsa-miR-3064-5p, hsa-miR-30a-5p, hsa-miR-30b-3p, hsa-miR-30b-5p, hsa-miR-30c-1-3p, hsa-miR-30c-2-3p, hsa-miR-30c-5p, hsa-miR-30d-5p, hsa-miR-30e-5p, hsa-miR-3116, hsa-miR-3125, hsa-miR-3127-3p, hsa-miR-3151-5p, hsa-miR-3167, hsa-miR-3180,
hsa-miR-3180-3p, hsa-miR-3180-5p, hsa-miR-3184-5p, hsa-miR-3190-3p, hsa-miR-3196, hsa-miR-3202, hsa-miR-320a-3p, hsa-miR-3613-5p, hsa-miR-3614-5p, hsa-miR-3616-5p, hsa-miR-3617-5p, hsa-miR-363-3p, hsa-miR-363-5p, hsa-miR-3652, hsa-miR-3668, hsa-miR-3689a-3p, hsa-miR-3689b-3p, hsa-miR-3689c, hsa-miR-375-3p, hsa-miR-378a-5p, hsa-miR-3914, hsa-miR-3916, hsa-miR-3919, hsa-miR-3960, hsa-miR-3973,
hsa-miR-423-5p, hsa-miR-4257, hsa-miR-4259, hsa-miR-4272, hsa-miR-4283, hsa-miR-4300, hsa-miR-4425, hsa-miR-4430, hsa-miR-4436b-3p, hsa-miR-4447, hsa-miR-4467, hsa-miR-4472, hsa-miR-4489, hsa-miR-4493, hsa-miR-4505, hsa-miR-4533, hsa-miR-4632-5p, hsa-miR-4635, hsa-miR-4643, hsa-miR-4656, hsa-miR-4687-3p, hsa-miR-4715-3p, hsa-miR-4715-5p, hsa-miR-4717-5p, hsa-miR-4732-5p,
hsa-miR-4743-5p, hsa-miR-4746-3p, hsa-miR-4747-3p, hsa-miR-4752, hsa-miR-4763-3p, hsa-miR-4778-3p, hsa-miR-4796-3p, hsa-miR-484, hsa-miR-491-5p, hsa-miR-5008-5p, hsa-miR-5010-3p, hsa-miR-5011-5p, hsa-miR-503-5p, hsa-miR-504-3p, hsa-miR-5088-3p, hsa-miR-5197-3p, hsa-miR-520g-3p, hsa-miR-520h, hsa-miR-548ao-5p, hsa-miR-548ax, hsa-miR-5580-5p, hsa-miR-5585-5p, hsa-miR-5586-3p, hsa-miR-5587-3p, hsa-miR-5591-5p,
hsa-miR-5698, hsa-miR-5704, hsa-miR-571, hsa-miR-573, hsa-miR-574-5p, hsa-miR-5787, hsa-miR-591, hsa-miR-6077, hsa-miR-6081, hsa-miR-6090, hsa-miR-6165, hsa-miR-641, hsa-miR-642a-3p, hsa-miR-642b-3p, hsa-miR-6499-3p, hsa-miR-6504-5p, hsa-miR-6720-3p, hsa-miR-6721-5p, hsa-miR-6726-5p, hsa-miR-6735-5p, hsa-miR-6742-5p, hsa-miR-6745, hsa-miR-6756-3p, hsa-miR-6758-5p, hsa-miR-6770-5p,
hsa-miR-6777-5p, hsa-miR-6778-3p, hsa-miR-6779-5p, hsa-miR-6780a-5p, hsa-miR-6781-5p, hsa-miR-6786-5p, hsa-miR-6788-5p, hsa-miR-6796-5p, hsa-miR-6816-5p, hsa-miR-6825-5p, hsa-miR-6827-5p, hsa-miR-6831-5p, hsa-miR-6832-5p, hsa-miR-6833-5p, hsa-miR-6842-3p, hsa-miR-6847-5p, hsa-miR-6856-5p, hsa-miR-6859-5p, hsa-miR-6875-3p, hsa-miR-6879-5p, hsa-miR-6889-5p, hsa-miR-7-5p, hsa-miR-7153-3p, hsa-miR-7843-5p, hsa-miR-7852-3p,
hsa-miR-7974, hsa-miR-8065, hsa-miR-8071, hsa-miR-8072, hsa-miR-873-5p, hsa-miR-874-5p, hsa-miR-876-5p, hsa-miR-887-5p, hsa-miR-890, hsa-miR-920, hsa-miR-93-3p, hsa-miR-935, hsa-miR-98-5p, hsa-miR-99b-5p
